Gene set: locomotory behavior
Species: Homo sapiens
Database: Harmonizome dataset GO Biological Process Annotations 2015
Description: The specific movement from place to place of an organism in response to external or internal stimuli. Locomotion of a whole organism in a manner dependent upon some combination of that organism's internal state and external conditions. (Gene Ontology, GO_0007626)
Link: http://amigo.geneontology.org/amigo/term/GO:0007626
Set type: biological process

Genes (176):
ABAT, ABHD12, ADAM22, ADCY5, ADRA1B, ALDH1A3, ALS2, ANKH, APBA1, APBA2, APLP2, APP, ARCN1, ARRB2, ASTN1, ATG7, ATP1A2, ATP1A3, ATP2B2, ATP7A, ATXN1, AVP, BSX, BTBD9, C1QL1,
CACNA1A, CACNA1B, CACNA1C, CACNB4, CALB1, CELSR1, CEND1, CHAT, CHD7, CHL1, CHRNA3, CHRNA4, CHRNB2, CHRNB4, CIART, CLN8, CNP, CNTN2, CRH, CRHR1, CSTB, CTNS, CXCL12, DAB1, DBH,
DLG4, DMBX1, DMRT3, DRD1, DRD2, DRD3, DRD4, DSCAM, EFNB3, EPHA4, EPS8, ESPN, ETV5, FEZF2, FGF12, FGF14, FIG4, FOXA2, FXN, GAA, GBX1, GDNF, GIGYF2, GIP, GLRA1,
GLRB, GMFB, GNAO1, GNG7, GPR88, GPRC5B, GRIN1, GRIN2D, GRM1, GRM5, GRM6, HEXB, HIPK2, HOXB8, HOXD10, HOXD9, HPGDS, HPRT1, HTR2C, HTRA2, HTT, ID2, IDO1, KCNJ10, KLHL1,
LGI4, LRRK2, LRRTM1, LSAMP, MAPT, MCOLN3, MECP2, MTA1, MYO15A, MYO6, NAGLU, NAV2, NEGR1, NGF, NKX2-1, NLGN2, NOVA1, NPAS2, NPAS3, NPC1, NPY1R, NPY2R, NR4A2, NRG1, NTAN1,
NTF4, NTSR1, OPRD1, OPRK1, OPRM1, OTOG, OXR1, PAFAH1B1, PAK5, PARK7, PBX3, PDE1B, PENK, PEX13, PITX3, PPT1, PREX2, PRKCE, PRKN, PTEN, QRFP, RASD2, SCN1A, SCN8A, SELENOP,
SEZ6, SEZ6L, SLC18A2, SLC6A3, SLITRK6, SLURP1, SNCA, SNCG, SOBP, SOD1, SOD2, SPTBN4, STRN, TAL1, TBCE, TH, TMOD1, TNR, TRH, TRMT1L, UCHL1, USP2, VPS13A, ZDHHC8, ZIC1,
ZNF385A
